Compound: PD128992
Species: Homo sapiens
Database: Probes & Drugs

Targets (7):
- LCK (LCK proto-oncogene, Src family tyrosine kinase): biochemical pActivity 6.58
- LYN (LYN proto-oncogene, Src family tyrosine kinase): biochemical pActivity 6.14
- PRKCB (protein kinase C beta): biochemical pActivity 6.1
- PRKCD (protein kinase C delta): biochemical pActivity 7.77
- PRKCE (protein kinase C epsilon): biochemical pActivity 8.6
- PRKCH (protein kinase C eta): biochemical pActivity 7.48
- PRKCQ (protein kinase C theta): biochemical pActivity 9.55; cellular pActivity 7.68
